Organism: Mus musculus
Source: miEAA, GO Annotations indirect mature

microRNAs (29):
- mmu-miR-1195
- mmu-miR-1199-5p
- mmu-miR-124-5p
- mmu-miR-129-1-3p
- mmu-miR-129-2-3p
- mmu-miR-149-5p
- mmu-miR-15a-5p
- mmu-miR-181a-5p
- mmu-miR-1896
- mmu-miR-1954
- mmu-miR-224-5p
- mmu-miR-24-3p
- mmu-miR-3064-5p
- mmu-miR-3082-5p
- mmu-miR-3085-3p
- mmu-miR-3087-3p
- mmu-miR-3089-5p
- mmu-miR-3093-3p
- mmu-miR-340-5p
- mmu-miR-3470b
- mmu-miR-34b-5p
- mmu-miR-362-5p
- mmu-miR-501-5p
- mmu-miR-5101
- mmu-miR-544-3p
- mmu-miR-665-3p
- mmu-miR-706
- mmu-miR-741-3p
- mmu-miR-804

microRNA set: fatty acid transport (GO:0015908)
